GO term: protein-membrane adaptor activity
Species: Macaca mulatta
Database: Gene Ontology annotations
Description: The binding activity of a molecule that brings together a protein or a protein complex with a membrane, either via membrane lipid binding or by interacting with a membrane protein, to establish or maintain the localization of the protein, protein complex or organelle.
Identifier: GO:0043495
Synonyms: protein membrane adaptor; protein membrane adaptor activity
Parent terms: is a protein-macromolecule adaptor activity
Child terms with annotated genes: cytoskeletal protein-membrane anchor activity (7); cytoskeleton-nuclear membrane anchor activity (6)
Aspect: molecular function
Evidence codes: IBA biological aspect of ancestor; IEA electronic annotation

Genes annotated directly (3):
- VAPA (VAMP associated protein A): enables, IEA; IBA
- VAPB (VAMP associated protein B and C): enables, IEA; IBA
- VPS41 (VPS41 subunit of HOPS complex): enables, IEA; IBA

Genes annotated directly: enables, IEA (13):
- AIFM1 (apoptosis inducing factor mitochondria associated 1)
- CD53 (CD53 molecule)
- EMP2 (epithelial membrane protein 2)
- GPR179 (G protein-coupled receptor 179)
- HRAS (HRas proto-oncogene, GTPase)
- MYH9 (myosin heavy chain 9)
- NUP153 (nucleoporin 153)
- PALM (paralemmin)
- PAQR3 (progestin and adipoQ receptor family member 3)
- PEX26 (peroxisomal biogenesis factor 26)
- RAPSN (receptor associated protein of the synapse)
- RRAGA (Ras related GTP binding A)
- RRAGC (Ras related GTP binding C)

Genes annotated directly: enables, IBA (28):
A0A5F8AG07, ACBD3, AKAP10, AMER1, AMER2, ATG2A, ATG2B, EBAG9, EFR3A, EFR3B, GET1, LAMTOR2, NHERF1, NHERF2, NHERF4, PDZK1, PPP1R9A, SAMD14, SEC16A, SEC16B, SPAG4, SUN1, SUN2, SUN3, SUN5,
TP53INP1, TP53INP2, VPS8

Genes annotated directly: enables, IBA; IEA (5):
- ATG14 (autophagy related 14)
- ATG16L1 (autophagy related 16 like 1)
- CIB1 (calcium and integrin binding 1)
- PPP1R9B (protein phosphatase 1 regulatory subunit 9B)
- SIT1 (signaling threshold regulating transmembrane adaptor 1)

Further genes annotated to more specific terms (10):
HIP1, DCTN2, SYNE1, SYNE3, AKAP6, JUP, ACTR1A, SYNE2, HIP1R, ACTR1B
